cADPR
Homo sapiens, DSigDB

Evidence: text mining of abstracts

Genes named with it (8):
- RYR1 (ryanodine receptor 1): PMID 21176119, 20538594, 19957132, 21147839, 23681571, 21099340
- P2RY2 (purinergic receptor P2Y2): PMID 21740519, 20964598, 20439466, 20439466, 21094205, 21094205
- PRDX2 (peroxiredoxin 2): PMID 22784667, 22028929, 21339289, 21094205, 23696827
- INS (insulin): PMID 21763293, 20471962, 21387169, 21786193, 22627736, 21421556
- PGAP1 (post-GPI attachment to proteins inositol deacylase 1): PMID 24452494, 22529956, 23343681, 24600514, 20141572, 22969159
- SLC25A20 (solute carrier family 25 member 20): PMID 20362702, 21119564, 21561406, 21586728, 21472222, 23774281
- NONO (non-POU domain containing octamer binding): PMID 21147839, 20451249, 20451249, 21472222, 21472222, 23774281
- TRPM2 (transient receptor potential cation channel subfamily M member 2): PMID 20194125, 22219339, 22661714, 20650899, 21251217, 24009611
